SF539
Homo sapiens, Harmonizome dataset Klijn et al., Nat. Biotechnol., 2015 Cell Line Gene Expression Profiles

Set type: cell line
Association: gene-cell line associations by differential expression of gene across cell lines
Measurement: gene expression by RNA-seq

High expression (715):
ZFAT, DMWD, ZFAT-AS1, BMP1, POLR3D, PODNL1, RCN3, VASN, DZIP1L, COLGALT1, MEGF6, FKBP14, ARMCX3-AS1, IL11, PRECSIT, R3HCC1, BTN2A1, MRC2, TPST1, P3H1, AMIGO3, ARMCX6, TICAM2, ENTPD4, POFUT2,
METRNL, JPH3, TMEM39A, MBTPS2, P4HA2, PARP10, COL5A1, IFI6, SLC38A10, OAS3, PLAUR, MYPOP, SSC5D, SERPINE1, EMILIN1, YY2, MRAS, HELZ2, COL16A1, ZNF576, NDST1, TIGD6, FSTL3, PLXND1, SLC39A14,
P3H4, PRPS1, ARHGEF10, NKX3-1, WFDC21P, DMPK, CDC42EP1, BTBD19, ZNF526, SHOX2, COL1A1, RUSC2, IFIT5, ISG15, SAP30L-AS1, CIC, B3GNT9, ARHGDIA, NPLOC4, DTX3L, DSE, KDELR2, IRF2BP1, STARD4-AS1, MX1,
PXDC1, DDA1, ARMCX3, TMED7-TICAM2, FLOT1, HDLBP, PARP9, TRIM35, MGAT1, ARHGAP31, OPN1SW, SUSD5, EMC1, SAMHD1, POTEI, SAMD11, POTEJ, TCEAL3, IFI27, B4GALT1, COL4A2, RIC8A, C1R, HLA-C, MYLK-AS1,
BST2, PARP14, FAM219A, LAT, FHIP2B, YKT6, LRP1, ERF, MIR877, SLC39A7, MAD1L1, QTGAL, COPG1, OGFOD3, HGS, AP2M1, MIR4641, TPM1, IRF7, HMGXB3, STEAP3, SLC35E1, STARD3NL, PLOD2, TAP2,
TMED1, CHMP7, ENG, FKBP10, RRBP1, MYLK, DHX16, CCDC97, STPG1, JAZF1, USP18, MICAL2, ARHGEF40, DDX60L, CACNA1C, ENPP1, TMEM44, GBP1, GPR180, GALNT10, LMAN2L, GXYLT2, RIGI, STOML1, PCOLCE-AS1,
ANKRD52, PLSCR1, HLA-F, POLR1G, EIF2AK2, CENPI, PCOLCE, CREB3L1, BLZF1, ERCC1, SCARF2, GMPPB, TSC22D2, SH3BP4, GADD45B, FBN1, SP110, HERC6, LOC100130331, CCDC9, SP100, UGGT2, LHB, MTSS2, MAP7D1,
TRAM2, CSNK1D, SIN3B, LOC100288637, GOLGA2, OAS2, CCDC80, MAP1A, BPNT2, NREP, NCLN, SEMA7A, ADGRA2, SMG9, B3GALT6, PTK7, MIR671, CCN1, OPA3, C10orf55, PGM3, FGD1, ANKLE2, CSF1R, KIAA0930,
PRR5L, ITGA5, MORF4L2, GOLIM4, MIR324, MX2, PML, SURF4, P3H3, CEP89, COL5A2, NRBP1, FOXP4, COL7A1, NBPF14, ARPC5, CHPF2, SLC4A2, REEP4, IFI35, DIAPH3, BLOC1S3, BMS1P4, FGFRL1, SELENOM,
RTL8B, GCNT1, TMEM214, HLA-J, TPRA1, HHIPL2, USP40, BTN2A3P, RABEP2, ZNF503, CCN2, FBXO32, TIAM2, LOC100129033, SPACA6, BATF2, HLA-A, SEC61A1, BRF2, COL12A1, TOR1A, MDC1, C5orf15, LOC100507071, ERFE,
STAT1, IFITM3, C19orf47, MCRIP1, DNAJA1, SERPINH1, HUS1, TCF19, PEA15, IRF9, IFITM10, SPDYE1, PPP2CB, PLAU, TRPC1, LRRC17, SERTAD1, XXYLT1, PHKG1, GYS1, COL6A2, HLA-E, BACE1-AS, TCEAL9, CXXC5,
CHST12, PALLD, ASPSCR1, CNN3, ATOSB, HAUS8, DNAJB11, ADPGK-AS1, LIN37, PCDHB9, MN1, TMEM50A, WNT5B, PDLIM7, DLGAP4, SSR3, LOC100130172, LRP12, FLCN, FRMD6, ZSCAN20, B9D2, GPX8, MAP3K10, LINC02901,
LMLN, COPB2, CLN8, CSPG4, HAPLN3, PRRC1, NOTUM, CKAP4, TMED9, RNF4, NOL6, VCP, NRXN2, EP400P1, DIXDC1, FGFR1, EIF4E2, MIR3661, LOXL2, C19orf12, SRPRB, TSPAN10, PLEKHO1, MAN2B2, SLC16A3,
LAS1L, MAFG, SH3BP5L, CLASRP, FOSL2, CFAP184, HLA-B, NUP62, TNRC6A, ZNF618, DVL3, TNFRSF12A, MIR4321, FSTL1, MTMR9, GOPC, NCS1, STAT2, TAP1, RCAN1, NAV1, ADAMTS6, RMDN3, LOC100507156, POGLUT2,
ZNF283, MICA, WDR62, VPS37A, KIF4B, TGFBI, PPP1R13L, LY6E, PGF, ITGB5, DNAPTP3, CGAS, NDEL1, NEXN-AS1, XRN1, FKRP, LENG1, YIPF5, MSN, CPQ, PPP1R27, ZBTB4, CCDC14, NAPA, ADPRS,
CCDC137, NUMBL, SNORD45C, IQCJ-SCHIP1, GNMT, RFTN2, CRTC1, MINAR1, KIF7, SDF4, MAGT1, SCHIP1, WASHC1, MTMR9LP, CSF1, TLDC2, LAMB2, PLOD1, TPST2, IFT122, COPS8, GOSR2, BACE1, DCBLD1, SMG5,
DUSP1, MYO9B, LOX, ZNFX1, KIRREL1, CTSZ, AMIGO2, TIGD5, NOTCH2, ACOX3, GLIPR2, ADAM19, CLTCL1, RNF216, SUPT5H, CFD, GLT8D2, GPR68, PAF1, UBA7, ZNF281, SLC66A1, NEXN, CHST3, BRPF3,
PDIA5, CCDC61, DCTN6, LUZP1, FKBP9, SH2B1, CLN5, NIPAL3, ACOT9, SMAD7, DBNL, TGFB1, FXYD5, B4GALT7, AMPD2, PDIA3P1, CRLF1, TMEM39B, CAPZB, PEAK1, SCRN1, MIR4687, SEC61G, ITGA10, PPP1R37,
GAL3ST3, MUL1, ODF2L, NCBP3, KCNJ14, OAS1, PRR12, SYMPK, C11orf24, DDX56, MXRA8, PANK4, SLC41A1, CENPO, SPRYD3, C1orf52, VOPP1, CAMKK1, SMPD1, ATE1OSP, GPR135, MED8, BTN3A3, TMEM167B, LOC389831,
TEX30, KIF24, PPIC, POMK, SHROOM1, GEM, GNB4, PRKCA, AMH, LMCD1, SMAD5-AS1, ABL1, DHDDS, PSMD2, AP5Z1, KLF2, PSMD8, LIN7B, IFIH1, HNRNPUL1, FZD2, H6PD, UBE2F-SCLY, MCPH1, TRIM14,
C6orf89, PCDHGA11, AP1M1, RC3H2, UBE2F, PDGFC, GTF2E2, PVR, SDHAP2, SEMA4C, GCNT7, PRSS53, BIN3, GMEB1, MIR637, CEMIP, GTF2F2, CUEDC1, DNLZ, EXT2, SYNJ2, ARMC6, CENPL, COPZ2, CERCAM,
SERTAD3, GOLGA3, UBE2J2, LIAT1, EMILIN2, SZT2, TAF13, SEC24D, CDCA2, MIR3176, GARRE1, SNORA73A, NRP2, TMF1, HTT, PHLDB1, SNX8, AHDC1, PTPRN, ZNF575, FLNC, SHFL, EPHB2, XKR8, MARK4,
TLN1, HCG18, LOC644936, SPEG, CARS2, CHST14, IPO13, DOHH, MTF1, CRISPLD2, ARHGAP33, BTN3A1, CCDC71, RBM42, SNORD75, CAP2, UBE2S, SPARC, CCT6A, STAM2, ITGAV, PPP3CC, PKD2L2, AVEN, IFT54,
GTPBP2, CASP7, PCDHGB2, LEMD2, SLC15A3, RFLNB, DCTN3, PRDX4, MIR4746, PCYT1A, SNORA5B, LRP3, CHRNA10, ARL16, PKNOX1, RPN1, KIF26B, BET1L, CALU, GNA12, TLK2, POLQ, BAK1, ARMCX5-GPRASP2, C1S,
AXL, TXNDC15, NAPA-AS1, INPP5E, SIX5, ANTXR1, TSSK3, ZCCHC14, POLR1E, LOC90834, MGLL, SCG5, TSSC4, RUNX2, DLG4, ZFX, CC2D1B, ZBTB38, EGLN2, TRIM56, DNAJB5, MAP7D3, PEX14, MIR1226, LOC646999,
ATP8B2, LRRN4CL, NOSIP, MFSD1, SENP5, SNORD35A, TPM2, MFAP3, FAM120C, TMEM263, HLA-H, FLRT1, MIR635, AMER1, EPS15L1, EXTL3, TMEM91, AGTRAP, BSDC1, PLPPR2, GBF1, ASAH2B, TMEM138, KLF12, MIER2,
COL5A3, GAK, PHAF1, PCDHB14, LOC100133039, LAP3, LRTM3, TEPSIN, SRF, SH3BP2, SIRPA, CLMP, CHSY1, SLC25A32, GPR176, SMS, ATXN1, BTN3A2, HERC5, SNHG28, MMP14, ARMH4, APC, SNORD74, KIAA1614,
TAF1L, FBXO17, MYL9, ASB1, TMC3, SMAD6, LMF2, GASK1B, PIGG, PPP1R12C, RECK, MOV10, PPP5C, HYCC1, COL27A1, FNDC3B, LRRC74BNL, SMG7-AS1, TNK2-AS1, PARP12, RNF25, DHX58, KMT2B, PRICKLE2, PPP1R3F,
TTYH3, RAB2A, SH2D4A, PKD1, SCN8A, THBS2, PNPLA3, SMG7, MPZL1, TMCO4, PCDHGC5, COL6A1, SNORD2, FAM87B, ERICH1

Low expression (796):
VPS35, DNAJA2, FDXR, C21orf91, MIF4GD, PEX1, PDCD2, FAHD2CP, BRME1, AKTIP, PHKB, GTPBP10, VRK2, JMJD8, MINPP1, FANCL, LIPA, HMGA1P8, LOC100130746, STAMBPL1, KRIT1, CCNI2, BBS2, LOC439994, CNNM3-DT,
AP1G2, H2BC18, TAB3, VPS50, EBP, ITFG1, TMEM139, C10orf95-AS1, MED14, PRDX5, MOSPD3, LOC100505932, ATP6V0E2, ATAD1, CYP2R1, PPM1B, RNF141, PRKAR2A-AS1, GID8, IMMT, GET3, ZNF709, PPP1R21, PTEN, PCMTD2,
AKAP3, CYP3A7, ZDHHC11, GPAT2, CEBPZOS, CLUL1, RHPN1, FAM117B, NDRG4, SLC37A4, DHDH, LOC100507501, ERMARD, SDHAP3, ARF5, MOAP1, DGUOK, CEBPZ, THAP9, RBL2, ABCA17P, IARS2, GMCL1, LOC728613, SLC16A8,
FIBP, C9orf72, RBM48, PCP2, ZNF815P, DLG2, SRI, STXBP2, FIGNL1, FHIT, NUTM2A-AS1, BRD7, MYLK3, TKFC, ZNF799, SIAH1, IFIT2, PRDM12, C10orf95, NDUFV1, CATSPERZ, INO80B-WBP1, NCOA7, LOC100129216, KHK,
ZNF664, HMGA1, STUB1, DDX3X, CCS, PRXL2A, PGAP2, CYP51A1, DUS4L, LOC399815, ZNHIT3, TCP10L, SLC25A40, DCST1, FBXO33, ATP6V0E2-AS1, ATP8A1, MKNK2, NDUFB10, NAPSA, LRPPRC, SIGIRR, RPS6KA1, ESCO1, ASPRV1,
DBF4, CASTOR3P, TMEM135, RAPGEF5, HEATR5B, TIGD3, AMIGO1, TSPAN14, GAPDH, SBK1, MARCHF2, TRPT1, LOC100507217, LOC400927, RMI2, NUDT8, ITGAX, ZDHHC11B, LTA4H, LOC644762, EXOC6, TOLLIP-DT, FBXL22, ALOX12B, LONP2,
PPFIBP2, RNASET2, NBEAL2, DDB1, GPX2, MTMR12, LOH12CR2, LOC100507577, TTC19, COG5, LMBR1, VAMP8, TTYH2, NUP133, AFTPH, PSMB1, APOBR, TMC8, BKGD, NARS2, CAPN1, MRPL49, STAMBP, RAB6A, ZNF467,
USP39, C11orf71, ATP5PD, MPZL3, STAG3, LINC01431, TM7SF2, RTN3, ROGDI, RPL37, EAPP, CFAP57, MDH1, CFAP263, ICMT-DT, CASK, MGC16142, ACBD4, PDCD4-AS1, BCR, ACTA2, SLC48A1, ASNS, DPP3, ABLIM2,
SH2D3C, ACRBP, MTERF1, TMC6, ATP5MJ, LRBA, ENTPD3, C2orf68, ASCC1, USP9X, TRIAP1, FBXO11, PHF10, HEATR3, PRPSAP1, SLC12A6, ALKBH2, RMND5B, CLNS1A, LOC728975, H2BC6, ITPK1, DCAF17, MACROD2, ARMC10,
TOP6BL, TXLNG, ZC2HC1C, SERGEF, ARVCF, KLHDC9, ZFHX2, RPUSD3, FBXO2, PARD6B, SORBS1, NAMPT, LOC113230, RNF10, CERS4, OTUB1, NUDCD2, PLD6, TRMT112, RGS16, TIMCC, NUDT7, MMEL1, ATP7B, ZNF443,
NOA1, CTSV, PIGF, TNFRSF18, POC1B, MYH11, EGLN3, PCBD1, LIPT2, SOD1, MKRN2OS, ZBTB44, UNC5CL, TRAP1, KAT8, DNAAF3, PCBP1, HAUS4, F11R, TMEM243, TENT4B, SPRY1, PIK3C2B, LOC285074, MAP7D2,
POLR2G, PAIP2B, METTL9, BICDL1, DHTKD1, DNAJC28, LRRC20, MYH10, MAPT, GATAD1, LOC100506411, MYO15B, PROSER2-AS1, ECI1, CFAP68, PTCD3, RSPH1, FAU, CFAP53, KLHL29, BIK, HAGH, RPS3, CYB5R2, TMEM134,
ZNF670-ZNF695, FCGBP, PIGP, SLC22A5, SOS1, INO80B, GPD1, SYNGR2, TGFBR3L, SLC2A11, SPRED2, B9D1, DTX4, MED28, CCDC87, COLEC11, PRORP, LOC100507395, STX10, CELSR2, WBP1, PKP2, TPD52, SAMD10, CTC1,
CYSTM1, DHX40, ZNF233, DNAAF2, IFT140, C11orf65, PPP1CA, ATG9B, VPS33A, ATP5MG, PLLP, HID1, LRRC37A4P, ROCK1P1, KIF16B, MAP4K2, ZNF695, AKAP9, LYSET, ACVR2B-AS1, DYNC2LI1, CARNS1, PDP2, EIF3L, COX18,
SORL1, POR, RAP1GAP, PSME4, MMRN2, LOC728730, SDHAF3, ALOXE3, PRSS54, RANBP17, PLEKHB1, CNOT11, PRXL2B, PHLPP1, MTIF2, PDCD6, MRPL11, FKBP3, TFCP2L1, C22orf15, PARN, RPL38, PPM1A, ZNF554, PCSK6,
ECT2L, ATP5PO, EFNA3, SVIP, TSPAN7, EPOP, SLC11A1, RMND5A, DNAH14, ZNF33B, ZMYND15, N4BP3, TNK1, NPEPPS, MMAB, PROM2, USP34, SC5D, LRATD2, KIF9, GNRHR, PTPN7, RALBP1, MKRN1, ZNF174,
EIF2D, SDHA, EPRS1, MIS18BP1, RCOR1, SRSF8, ACTR6, FKBP2, THEM6, DLD, RPS29, ARL2-SNX15, MMP11, RNFT2, SLC25A23, LOC100287042, TMEM191A, ACSL3, MRPL16, ACP6, KHDRBS3, SULT1A1, ZNF277, INTS4, HINT3,
NOXA1, BRK1, MCF2L, GOT1, MBP, HNRNPUL2-BSCL2, ARMC7, CIB2, SPATA7, ADCY4, MRPL19, CTSH, RPS15A, F12, LINC01816, PTPRA, NLK, FLOT2, HOOK1, MSH2, ARRDC1, CREB3L4, EGLN1, TMEM38A, MAT2A,
UQCRC2, RPL36AL, MAPK3, INPP5J, SLC25A19, LINC01144, MTA3, TMX2, YEATS4, ATXN3, ERG28, SPACA9, FAM76B, RNF181, H2BC5, REEP6, DOCK6, SLC29A3, WDR54, DGCR6, DHX57, LOC100130987, GDE1, RHPN1-AS1, GATB,
UGP2, NUP210, RNF187, ISCA2, ANKIB1, LPCAT1, PPP3R1, HNRNPUL2, LOC100293704, MKS1, LOC100507656, LARP1B, MAPK15, LRRC56, FTO-IT1, VAMP5, NSMCE4A, DGAT2, CDH4, C2orf81, ZNF638, TRAPPC4, LOC100652972, ORC4, YPEL2,
FBXL16, MSRB1, MT-ND4L, BRSK2, GPT2, C6orf120, SH3GLB2, NPDC1, LOC692247, FAM86C2P, MPC1, MST1P2, REPS1, WDR24, PDS5A, MFSD6, WEE1, BBS1, TMEM141, MIB1, GIT1, TMEM253, CD320, TNFSF13, ZNF165,
AK8, SF3B2, SLC4A11, CBR4, ARRB2, ZNF48, SDHAF2, LRRC8B, MIR4707, SNX6, ARG2, ZFAND4, SNORA20, ZFYVE28, NDUFS8, CHMP1B, RAB4A, EIF4B, TMEM123, CDH3, OXSM, DPF2, ZNF329, ANAPC1, JAK3,
ORC6, TMEM33, UCP2, IFIT3, TMEM186, THTPA, FAM162A, NDUFA3, H2BC20P, SRCIN1, CDC42BPG, CORO7, ZNG1E, GUCA1B, CDC42SE2, RPL3, ZNF670, METTL5, RBM38, HIBCH, BTG1, BET1, G3BP2, FANCF, ZDHHC14,
LINC00910, GLIDR, AIF1L, UBXN1, MRPL45, NADSYN1, CFAP36, PRR5-ARHGAP8, RPIA, TJP3, METTL26, B3GNT2, NDUFC1, C12orf76, NUBPL, DRC10, CEP57, LOC284023, HSDL2-AS1, ZC3H8, SH2B2, RPS6KA5, CFAP43, RIMOC1, MAML3,
AHCYL2, PLAG1, CCT7, RB1, HDIP1, SFT2D1, OFD1, FAM47E, DMC1, CRIPT, PSMG2, NAXE, KRABD5, NPR1, LRP5, CTPS2, C4orf36, ABCB10, FRMD3, PCBP1-AS1, JPT1, MYO1D, SYNGR3, ARFIP1, RPS12,
PMEL, PPP1R13B, TMEM256, PPP2R5A, AKAP6, H2BC21, PRODH, MRPL35, ACY1, CALM1, SEMA3G, LIPT1, YPEL1, ZNF766, LOC100287896, SLCO4A1-AS1, GRB7, CFAP298, PEBP1, ETNK1, ABHD14B, PPP6R3, SBNO1, CUL3, FANCD2,
JUP, ARID4A, ATP5MF-PTCD1, LOC100506302, TP53TG1, GAL3ST4, COL9A3, GPM6B, MREG, FAHD1, SLC25A3, STPG3, CCNG1, SMIM11, MBOAT1, SERPINB9, TRAPPC9, PLA2G12A, ATP5F1B, MEN1, ELOB, COX8A, HIP1R, ARL2, SMKR1,
NDUFS6, EML4, RNF32, PRSS36, AFMID, COX7C, TMEM40, GSKIP, HYAL3, PLEKHH1, COX5A, PRKCD, SLC4A5, KCTD2, BLTP3A, PRR29, MTMR14, ABCA3, LMNTD2, HADHB, HDHD5, LINC00539, CAT, ZBTB25, ESRRA,
HIKESHI, TMEM106C, OCIAD1, DDX19B, PFDN5, RAD9A, ZNF296, VWA5A, DTD2, RAP1GAP2, ARHGEF37, DCAF11, SPRYD4, AAAS, TDRKH, SMDT1, FLJ42351, ANAPC16, NRARP, ALDH6A1, SMC6, TBP, CLUHP3, MAP3K5, PCSK4,
LLGL2, GID4, PEX7, TMEM126B, MAP3K9, CAMSAP3, LARP7, LYPLAL1, GLRX5, SPTSSA, PRR15L, MRPL48, CADM4, AASDHPPT, SEH1L, IQANK1, SLCO4A1, NPRL3, EXPH5, LPCAT3, SEPSECS, LRRC23, NKD1, CEP43, SLC30A9,
FLVCR1-DT, MRPL10, FBXW7, SPHAR, MTHFD1L, SLC25A45, LIPH, CERT1, RAB3D, SLIRP, NTHL1, ST6GALNAC2, USP7, SNN, DHRS13, CLP1, FZD3, STRBP, CEP68, DANCR, SACK1H, BLOC1S1, LAMTOR4, ABAT, PAPSS2,
BTG2, PTCD1, MAPKAPK3, MTHFR, TBC1D8, ZNF652, APRT, NDUFAF7, MMUT, WDSUB1, PAICS, DQX1, ZFP36L2, RPS25, NYAP1, TMEM205, TUSC2, PPA1, BCAN, AFG3L2, SDR39U1
